Rab-binding domain
Homo sapiens, Harmonizome dataset InterPro Predicted Protein Domain Annotations

Link: https://www.ebi.ac.uk/interpro/entry/IPR010911
Set type: protein domain
Association: protein-protein domain associations by sequence similarity to domain signatures
Measurement: association by computational motif search

Genes (11):
SYTL3 RPH3AL RIMS1 SYTL1 RPH3A SYTL5 MYRIP SYTL2 RIMS2 SYTL4 MLPH
